Organism: Mus musculus
Source: Alliance of Genome Resources disease annotations
Evidence codes: IEA electronic annotation

Associated genes (1):
- Col5a2 (collagen, type V, alpha 2): implicated via orthology, IEA based on COL5A2 (Hsa)

Disease: Ehlers-Danlos syndrome classic type 2
An Ehlers-Danlos syndrome that has material basis in heterozygous mutation in the collagen alpha-2(V) gene on chromosome 2q31 and that is characterized by the absence of widened atrophic scars.
Identifier: DOID:0080726
Synonyms: COL5A2-related condition; COL5A2-RELATED DISORDERS; EDS2; EDSCL2; EDS II; Ehlers-Danlos syndrome, mild classic type
Parent terms: is a autosomal dominant disease; is a Ehlers-Danlos syndrome
